microRNA set: Macrophages Peritoneal
Species: Homo sapiens
Database: miEAA, miRWalk Organs mature

microRNAs (1):
hsa-miR-758-3p
